Gene set: Allergies, other
Species: Homo sapiens
Database: Enrichr library PheWeb 2019
Set type: genes mapped to variants associated with a trait
Resource: http://pheweb.sph.umich.edu/

Genes (21):
AC006547.14, ADAMTSL2, BARHL2, CDH13, CHD1, CYTIP, EMCN, GLS, GNG2, GRM8, HLCS, KCNJ16, KCNJ2, LINC01548, LRRC63, NUF2, OLIG1, PARP11, RIPPLY3, RTN4R, STAT1
